Irritable Bowel Syndrome
Homo sapiens, Enrichr library DisGeNET

Set type: genes associated with a disease
Resource: https://www.disgenet.org

Genes (166):
ACAD8, ADORA2B, ADRA2A, AFG2A, AKR1B1, ATG16L1, ATM, BDNF, BIRC2, C4BPA, CBLIF, CCK, CCL11, CCL16, CCL20, CD68, CD69, CDC42, CDH1, CLCN5, CLDN1, CLDN7, CNR1, COMT, CRH,
CRHBP, CRHR1, CRHR2, CSF2RA, CT83, CXCL12, CXCL8, CYP2B6, CYP4F3, DECR1, DLG5, EBI3, EGR1, EHMT1, ENDOU, EXOSC6, F2, F2RL1, F2RL3, FAAH, FATE1, FGF19, FGFR4, FN1, FOXP3,
GATA3, GCG, GLB1, GLP1R, GLUL, GNB3, GPBAR1, GUCA2B, GUCY2C, HIF1A, HLA-B, HLA-DRB1, HT, HTR1B, HTR2A, HTR2B, HTR3A, HTR3E, HTR4, HTR7, IBD4, IBD5, IFIT3, IFNG, IKBKG,
IL10, IL13, IL18R1, IL1A, IL1B, IL1RN, IL23R, IL2RA, IL34, IL4, IL6, ISG20, KCNQ4, KCNQ5, KLB, KRT8, LCT, LINC02210-CRHR1, MAGEC2, MAP1LC3B, MBL2, MIR10A, MIR150, MIR29A, MIR342,
MIR510, MLH1, MST1, NCF2, NELL1, NFKBIA, NHERF1, NHERF4, NKX2-3, NOD2, NOS3, NR1I2, NR3C1, NXPH1, OCLN, OPRM1, OR2AG1, P2RY4, PART1, PDIA3, PDZD2, PLK2, POMC, PROK2, PRSS3,
PTPN2, PYY, RAC2, RBM45, RBP2, RPSA, S100A10, S100A8, S100A9, SCN5A, SERPINA1, SETD2, SI, SLC26A2, SLC52A1, SLC6A2, SLC6A4, SLC9A1, SSPOP, SST, TAC1, TBX21, TFF1, TG, TGFB1,
TLR2, TLR4, TNF, TNFRSF17, TNFSF15, TPH1, TPH2, TPSAB1, TRAF3IP2, TREM1, TRPV1, TRPV4, VIP, WNT1, XIAP, ZGLP1
